Embryonic Stem cell:Undefined
Homo sapiens, Enrichr library CellMarker Augmented 2021

Set type: marker genes of a cell type
Resource: http://biocc.hrbmu.edu.cn/CellMarker/

Genes (20):
ABCG2, ALPL, CD24, CD59, CD9, CDH1, DNMT3B, EPCAM, FUT4, ITGA6, ITGB1, KIT, L1TD1, NANOG, PECAM1, PODXL, POU5F1, SOX2, THY1, ZFP42
